# catalase activity

Organism: Homo sapiens
Source: miEAA, miRPathDB GO Molecular function mature

microRNAs (2):
- hsa-miR-1255b-5p
- hsa-miR-1255a
